# CDYL (chromodomain Y like)

Organism: Homo sapiens
Source: ChIP-Atlas target genes
Method: ChIP-seq peaks within 1 kb of the transcription start site, averaged over public experiments; at most 1,000 genes are listed

Genes ranked by mean peak score (999):
IQSEC3, RAB37, XKR7, SNAP25, CPLX2, HTR5A, GOLGA7B, HPCA, MAPK8IP2, BARHL1, GPR78, KCNB1, SMPD3, CELSR3, SRRM3, CACNG2, LHFPL4, FAM163B, AKAIN1, INSM2, CARTPT, PDE4C, CHGA, SCGN, DNAJC6,
VSTM2L, CHGB, CACNA1B, LHFPL5, NPAS4, L1CAM, NPPB, UNC80, CPLX3, PGBD5, CLVS1, PTPRN, ALK, SST, CACNG3, NTSR2, SCRT1, CYB5R4, GRIA2, ANKHD1-EIF4EBP3, ANKHD1, AP3B2, DNMT3A, ANK1, CCDC92B,
SYT5, CHRNB2, UNC13A, ACTL6B, SRRM4, MARCHF11, PRLHR, SPTBN4, TRPM3, CPNE4, EPHA10, ST8SIA3, TSEN54, CASKIN2, PCLO, SYNDIG1L, GRIN1, TMEM237, TMEM179, CELF6, CNTNAP5, SLC39A3, RESP18, GABRD, SEZ6,
CEMIP, SCRT2, GPR158, TRIM67, GPR6, SSU72, PDE1C, PEX5L, SLC12A5, SLC35F4, SLC8A2, FAM237A, OGDHL, OLFM3, TMEM145, TBL3, MARCHF4, SSNA1, ANAPC2, CHST8, STXBP5L, TMEM121B, CALB1, DISP2, PENK,
TMEM181, KCNK12, WDR17, GRM5, GLRA1, GDAP1, TTC9B, PRUNE2, SYNJ1, RAB39A, ELAVL3, CPNE9, SPIRE2, DIABLO, KCNC2, PHYHIPL, VSTM2A, LHX3, CRH, GPR26, SEZ6L2, ASPHD1, TMEM198, CHPF, CKMT1B,
PPIL4, TMEM271, NRXN1, BSN, CNGA3, REST, PRMT8, CKMT1A, RTN2, VPS37A, CNOT7, OPRM1, AMER3, KCNH6, TRIAP1, KCNS2, DRD2, CABP1, SYT14, ANKRD34C, COL5A3, VGF, SYN1, HES3, RNF166,
CTU2, SEC14L5, GPRIN1, PSD, FBXL15, PLBD2, PCDH8, MAPK8IP1, SVOP, RXFP3, RPL6, PTPN11, CELF4, MMP24, GPAM, CPLX1, SCN3B, NXPH1, ECSIT, GRM2, KPTN, NELL2, CHRM4, PPP2R3B, CEP15,
SLC26A4, SRRD, PTPRO, HPS4, GALNT9, XKR4, ADPGK, PPFIA3, C19orf73, DNER, IPO13, PNMA2, DPYSL2, PINX1, ZNF181, RUNDC3A, CMTR1, ATL1, SLC7A14, RGS7, LRP11, DISP3, DNAJB12, GAGE7, GAGE6,
GAGE5, GAGE4, GAGE12I, GAGE12F, GAGE12B, KCNC1, STON2, MRPL4, SYP, ZNF197, ZNG1E, ZNG1C, COQ7, PDRG1, THAP9, SEC31A, RAMP2, GUCY1A2, TSN, HCN1, FSTL4, NPDC1, RIMS2, USP14, GRM1,
ASCL4, PDE4D, HHATL, RBM42, RRP1B, PEF1, HSF2BP, BICDL1, HCN2, ZNF23, QSOX2, ATXN1L, ATP6V1B2, GTF2H3, EIF2B1, KCNK3, PPM1E, MRM3, GLOD4, STMN3, PHF7, PCSK1, ENOX1, BAP1, RIPPLY2,
ZNG1F, ACSL6, SCG3, HS3ST2, RELL2, NPHP1, HDAC3, ANKS1B, MFN2, CCZ1B, UNC79, SNX1, SECISBP2, ZNF768, DPYSL4, SCAP, RRP1, SEZ6L, RABEP1, SYBU, GPR156, CTDP1, MED9, GAGE2C, GAGE2B,
GAGE2A, PHIP, DYNLT2, GTF2IRD2B, ERMARD, CLN5, ARHGEF5, ARHGEF35, PELP1, TMEM178B, PHACTR2, NBPF1, FBLL1, TRAP1, HFM1, GNG4, ENDOV, CARMIL3, SLC35G2, PUS3, LRRC24, DDX25, CNRIP1, PCSK2, SRSF11,
RAD18, DUT, TMEM71, RCE1, PHF20L1, HDAC6, NMNAT2, MTHFSD, KCNH7, GRIN3A, FAM149B1, ECD, MAPKAPK5, SENP5, GDAP1L1, VWDE, WHR1, DXO, OTOA, PARD6A, ACD, LRP2BP, ANKRD37, ORMDL3, NEFM,
KCNH5, RPH3A, GABRB3, BDNF, UCN, SMIM10L1, PRH1-TAS2R14, ANXA5, PDE4DIP, SLC68A1, MAPRE1, FANCD2, VSX1, GAN, CYP2R1, NFYC, MANEAL, UBQLN1, TMEM106B, RIMS1, P2RX5, MSRB2, ZFAND2A, LGR5, RNF141,
GCM2, SERPINB1, POLA1, GSX1, WFDC3, SF3A1, DNTTIP1, CCDC157, PHF5A, ACO2, LSM6, ELOVL2, GHITM, DIRAS1, CLPTM1L, RIMKLA, ACVR1, MALSU1, COPS7B, CALHM6, TRUB1, ZNF384, GLRA3, SLC35F1, GJD2,
RNF213, ZNF302, ZKSCAN7, NUP42, SPR, KANSL1, OSTM1, NOC4L, DDX51, LSM2, DCAF1, PROSER1, NHLRC3, ATRIP, ADCK1, NRSN1, CTCF, RNPS1, PAM, CFAP263, VRK2, AASDH, ZNF71, SLC35H1, MECR,
HTR1F, CAAP1, PHF21B, MAPK1IP1L, UBR4, ABCB6, SNPH, PEX7, RFT1, GAD2, CLVS2, YWHAB, PSTK, INPP5F, CADM3, FASTKD4, KLHL12, TRMT61A, CWC25, CADPS, THOC3, COPS8, ZNF76, NTAQ1, LRRC40,
ECHDC1, CXCL3, SENP3, RALGAPB, RNF220, ARHGAP28, ZCCHC7, TFE3, RPS3, PRPSAP2, TP53RK, MAP2, KCNIP2, GPR75-ASB3, GPR75, RLF, PEX2, ORC2, AQP4, XPR1, SLC9B2, SLC43A3, SEC24B, RIC3, LANCL1,
CPS1, PTX3, PCMTD2, DERA, KDM5A, CCDC77, TIGD3, LANCL2, CYP11A1, ATXN3, SKIC2, NELFE, HCN3, CENPBD1P, TMEM267, TMEM229A, ANK2, SLC24A2, NCBP2AS2, NCBP2, SHISAL2A, PAQR4, ZNF22, TADA1, OSBPL8,
FAM86B2, CCL28, ARHGEF7, RGPD6, GRAMD2B, ZSWIM8, YRDC, TRMT44, DUX4, C1orf122, ACOX3, PROS1, MIOS, TMEM178A, TIGD1, EIF4E2, CARMIL1, TTC21B, HERC6, ARSD, ZNF805, SEC11C, NDUFA10, MYL12B, FBXL5,
FAM234B, C8orf88, ZNF326, YIF1A, SNF8, L3MBTL4, AOX1, TAF9, RAD17, NT5DC1, COX18, AK6, POLR2M, PIGH, NECAB1, ELAC1, RMDN2, MTF1, MLH3, ANGEL1, PLCXD3, JUP, CCDC63, SPOUT1, INA,
ARHGAP42, WDHD1, SOCS4, SLC40A1, NBEA, HSF2, PABIR1, CTSO, COPS3, ACBD6, SV2B, OAS3, FBXO48, FAM13C, FAF1, CDK11A, APLF, NAE1, KMT2A, ACVR1C, TRIM44, SECISBP2L, MCC, CHRNA5, AKR1B1,
AGPAT5, ZNF239, KAT8, GRAMD1C, GCLM, BICD2, AARS2, XPO4, TBCA, SLC36A4, SCOC, RABGAP1, POLR1F, PDE6D, PAFAH1B2, LOC100287896, LIPT2, DDX18, NUDT4B, COL1A2, COXFA4L3, TNFSF11, SYPL1, EMB, COQ2,
BOLA3, TMED7-TICAM2, TMED7, RESF1, MAGOH, IPO11, DDX60, ATPAF1, ZNF658, SSX2IP, GLO1, DHRS12, WDR48, TRMT61B, SCN11A, NDC80, METTL4, HIVEP3, RPIA, PPP1R3C, PON2, NAP1L3, FAM133A, TEKTL1, HYLS1,
RBM18, MRRF, L3HYPDH, JKAMP, SNRNP48, SLC25A16, PRSS50, KLF7, FLT3, DTD1, CYTH2, CELF3, NELFA, HTATIP2, GPHN, DEK, CCDC71L, ALKBH3, TMEM196, SOCS5, NUP214, NAA40, GRIK2, E2F6, BTRC,
ZNF862, ZNF782, ZNF668, ZNF646, ZNF140, PIGX, PDCD6IP, NUP153, NUDCD3, LMBR1, CEP19, PLAAT5, PELO, ITGA1, CENPH, TTLL11, SLC25A13, PET117, KCTD18, KAT14, CHMP7, CCT2, CCDC178, PIBF1, MRPL55,
ISCU, E2F7, DIS3, TM9SF3, P3H2, OSER1, ETV6, BANK1, STX18, EPC2, DEPDC7, ATP8A2, ABCD4, HEXIM2, ENTPD4, FAABTP, CDKL1, ZNF124, THBS4, SLC35F5, MTX3, ZFP64, EPHX2, SAMTOR, SNX15,
POLR3F, PDXDC1, NFU1, DZANK1, CCDC112, ZBED3, SETMAR, RGS2, FEM1B, CHD1L, TMEM9B, PRKRIP1, KLHL7, DNAH14, TMEM151B, SELENOS, RRM1, PHF14, DTWD2, DORIP1, ADIPOR1, ABCC6, TTLL4, SFSWAP, SEC61G,
RAB32, PXK, PRKAR1A, EPB41, COMMD8, C22orf39, ZNF697, TARS3, NUDT4, FTH1, ESRRG, CREG1, CGGBP1, C3orf38, PRDM5, MAN2C1, ICE2, FBXW8, DIMT1, CCNB2, ALG13, TNR, SYNRG, KLHL20, GPS2,
GPRIN3, AHI1, ZNF891, ZNF10, SSH2, SLC26A5, NSMCE3, LY75-CD302, LY75, FAN1, AMACR, PIK3R1, KCNH4, CTAGE8, CTAGE4, ATIC, VSNL1, STRIP2, RNASEH1, PIGU, HNRNPD, FZD6, ERMP1, ADNP, ACTC1,
TRIM9, NOMO3, NOMO1, CHRFAM7A, ZPBP, DIRAS2, BRINP1, ARHGEF11, VCPKMT, TMEM255B, TMEM230, TAFA4, SEPTIN2, HDLBP, GABRG2, CTXND1, CDK11B, TGFB2, SRSF10, NFASC, LSM5, EDF1, C8orf34, BSX, AVL9,
ZFAND6, TNKS, PRICKLE2, CSRP2, BOD1, SUCLG2, IMMP2L, IER3IP1, GRAMD1B, FOXN4, ALDH9A1, ZNF460, SGSM3, KLHL9, IKZF4, EBPL, BCKDHB, ATG14, ARHGAP29, XPNPEP3, ST13, SH3D19, OAZ3, MRPL9, HHAT,
HEYL, DDX42, CRMP1, CCDC47, ARMC8, ADPRH, UNC5A, TMEM200A, SAMD3, PPP1CC, KCNK5, SCN8A, SRD5A3, RTRAF, PRPF19, PLEKHA1, MYL12A, ACAP2, LSM8, IGSF11, BAG2, ZNF614, TPBGL, SEC24D, PPP1CB,
PLAU, PAK2, GDI2, CEP192, RELT, POPDC3, ICE1, POFUT4, ZFP69, TP53BP2, TMEM128, NBN, KCNH8, SACK1B, FAM227B, DTWD1, DNAJC13, SAYSD1, PTH2R, MANBAL, FANK1, DCBLD2, ZNG1B, BRMS1L, ABCG2,
ZNF180, TACSTD2, SH3GL2, RPUSD2, GPR157, ELMO2, CTXN2, COL19A1, COL15A1, TICAM2, SUPV3L1, NSD2, HMGN2, BFSP1, ATP9B, AS3MT, ZNF799, TRDMT1, TPD52L1, RABGGTA, PPARD, DHRS13, AKR1E2, ZDHHC7, USP30,
SMPDL3A, RC3H2, RBMS1, NOC3L, NCOA7, TIMCC, DPP4, DIP2B, CTTNBP2, CCSER2, BTBD3, RPAP3, PODXL2, PAQR3, HACE1, DDX1, AHCYL2, AFF1, UHMK1, TLCD3B, TCF4, RHBDD1, WIF1, SMARCB1, METTL25B,
PREPL, PIP4P1, NFKB2, ISG20L2, HADH, GMNC, CAMKV, CAMKMT, AGK, POFUT1, PLAGL2, OLFM1, MTHFD2L, ELL2, CEP295, C4orf36, C21orf91, ZNF778, ZC3H6, WDR4, SMAD5, NPHS2, MMAA, MARCHF6, KSR1,
H2AZ2, EFCAB14, XPC, SLC11A2, ME2, LSM3, HMGB1, DNAJC9, DEPDC1B, CMKLR1, CLPB, CDC42SE2, AKT2, TEX10, S1PR3, PHF21A, FBXW2, ZDHHC22, TTC12, RAB3C, PARP15, PAPSS2, LRRC8C, CYP7B1, TMTC1,
TET2, NFIB, MRPS5, MAP3K4, CKAP2, CGRRF1, CCDC138, C11orf87, BMAL2, TANGO6, RPS6KB2, NRXN2, MREG, FAM184A, DHX40, ARMH4, ZNF341, ZFAND4, ZDHHC3, TMEM43, TMEM221, PLSCR4, KIF27, HRH3, HBA1,
EXOSC7, ELOVL5, EFCAB13, CHCHD4, B3GALNT1, ATP6V1H, USP20, TRAPPC10, TMC7, SKA3, SESN1, MRPL57, MINDY4, KAT7, DNAJB2, CHRNB4, C9orf78, UBE2D3, TAOK3, SPECC1, RPL22, HECTD2, EEA1, CDC14B
